Pemphigoid
Homo sapiens, Harmonizome dataset DISEASES Text-mining Gene-Disease Association Evidence Scores 2025

Set type: disease
Association: gene-disease associations from automated text-mining of biomedical literature
Measurement: association by text-mining

Genes (400):
COL17A1, DST, DSG3, DSG1, LAMA3, DPP4, PPL, PLEC, EVPL, IL5, IL4, IL31, HLA-DQB1, IL17A, IL13, CD4, DSP, C3, PDCD1, CCL11, TNF, CD274, IFNG, RNASE3, CD8A,
IL6, KRT3, KRT12, CTLA4, IL1B, COL18A1, ITGB4, A2ML1, DSC3, FCGRT, CXCL8, ELANE, MMP9, TNFRSF25, IL10, IL2, IL1A, TSLP, TNFRSF10A, C5AR1, IL4R, CCL17, TGFB1, CCL26, DSC1,
ITGA6, DR1, RNASE2, FOXP3, HLA-DRB1, IL22, MUC5AC, FN1, FLG2, FLG, EPPK1, TNFSF13B, IL31RA, CXCL10, CSF2, CRP, EPX, PLG, IL3, IL5RA, HLA-DQA1, C5AR2, RNF103, ALB, CDH17,
C1S, PKP3, CCL5, EGF, MPO, DSC2, CCL18, CCR3, ANXA9, IFNA1, TPO, TAC1, ACE, IVL, COL7A1, CD40LG, IL33, KRT14, DPP8, INS, ICAM1, CD80, FCGR2B, CD40, NGF,
ITGB2, KRT4, C4A, FIP1L1, KRT13, POSTN, CFP, FCGR3A, CMA1, GZMB, FCER2, F3, IL9, OSMR, KRT15, FCGR3B, TGM2, DPP9, SYK, PXDN, PXDNL, DSG4, FGF7, FCGR2A, TACR1,
LAMB3, CXCL9, PAX6, PRTN3, CCL24, CD19, MRGPRX2, TOR1A, HLA-B, JAK1, IL15, CCL2, CD151, SIGLEC8, LTF, CD86, IL17F, CD28, HRH4, LACRT, BTK, MUC16, CAMP, LAMC2, CCL3,
CCL4, KRT5, PRG2, RAG2, CLC, CRLF2, PDCD1LG2, FCAR, CCL22, ITGAM, IL18, IL16, G6PD, IL17RA, POMC, CCL13, LAMA4, NID1, SELE, SERPING1, CCL20, ELN, GCG, KIT, F8,
CSF3, TRIM21, FASLG, PDE4A, SELL, IL7, F2, CD1C, MMP3, H6PD, IFNA2, HSP90AA1, TNFSF12, MUC7, HSP90AB1, CD163, TG, CD1B, IL36RN, TGM3, EGFR, C4B, SERPINH1, CXCR3, TNFRSF12A,
GNLY, ADAM10, PTPRC, IL24, FCGR1A, CXCR5, MUC1, KERA, CTSG, MMP2, CD1D, VTN, TLR2, HLA-A, PTGDR2, MUC4, TLR9, HLA-C, CDH1, KRT1, ICOS, CD69, CXCL1, GPT, CD1E,
HSPG2, STAT3, KITLG, BRAF, CCRL2, ATP4A, CD1A, STAT6, LTB4R, KRT19, ZAP70, ATP12A, PRF1, CCR6, TLR4, FGF10, MMP1, COL4A3, FGF22, FCER1A, NFKB1, SSB, FGF16, KRT10, MATN1,
MMP8, FGF6, FGF20, FGF17, FGF2, FGF18, TRPV1, FGF5, CXCL13, ADAM9, TCF15, FGF3, NLRP3, ITGAX, FGF9, TLR7, TGFB2, SPINK5, PIK3CD, FGF8, FGF4, CD5, CARD14, SRC, ABCG2,
C5, MBL2, VCAM1, TPMT, IFNA5, CD46, CD27, IFNA4, GATA3, IFNA16, IFNA7, IFNA14, IFNA21, IFNA10, IFNA6, HRH1, IFNA8, CXCL11, IFNA13, PIK3CB, IFNA17, MACF1, KNG1, CD55, AKT1,
ITGAL, ADAM17, IL7R, JAK2, TIMP1, CD59, GIP, PKP1, MTOR, IFNB1, MMP12, TNFRSF13C, VIP, TGM1, TNFSF4, LAG3, JAK3, CCR5, IL2RA, CD44, CXCL5, TGFA, LTA, IL1R1, CD200,
IL26, PIK3CG, GAPDH, CXCR2, CD207, GLP1R, CCL1, B2M, PDGFRA, FERMT1, LYN, MYD88, ITGAE, IL36R, CR2, AIRE, TNFRSF4, STAT1, CD68, THBS1, CXCL12, CPA3, PIK3CA, IL25, DHFR2,
CCN2, LOC102723996, CARD9, ATP2C1, RBP3, ITGB1, TRPA1, TYK2, GALNT6, TNFRSF8, LCE3B, CXCR1, CD63, CCR7, IGFBP2, CR1, CD52, VWF, COL4A6, TP53, F7, CXCR4, PF4, LPP, TBX21,
GPR15, IL17RC, CD276, AQP5, CCL19, C1R, CD34, MIF, IL36A, S100A7, CPA4, CCL7, LAMC1, EXPH5, DHFR, MASP2, HLA-DQA2, MAPK3, HSPA4, TSHR, WDR11, TYR, IL23R, IFIH1, TLR3
